Organism: Homo sapiens
Source: Enrichr library Rare Diseases GeneRIF Gene Lists
Set type: genes associated with a disease
Resource: https://www.ncbi.nlm.nih.gov/gene/about-generif

Genes (10):
TFAP2A, CFAP57, IRF6, NME2, NOL4, GRHL3, NME1, RIPK4, KLF4, CDH2

Gene list: Van der Woude syndrome
